Organism: Homo sapiens
Source: Gene Ontology annotations
Aspect: molecular function
Evidence codes: IBA biological aspect of ancestor; IDA direct assay; IEA electronic annotation; IPI physical interaction; ISS sequence or structural similarity; NAS non-traceable author statement

Genes annotated directly (315):
- EEF2: enables, IPI with AKT2 PMID:23823123
- MYH6: enables, IPI with LMTK2 PMID:18029400; IPI with LMTK2 PMID:18429820
- TICAM1: enables, IPI with TBK1 PMID:14530355
- IL31RA: enables, NAS PMID:11877449
- RELA: enables, IPI with IKBKB PMID:10521409; IPI with CHUK PMID:10521409; IPI with GSK3B PMID:15465828; IEA
- TRIM22: enables, IPI with ULK1 PMID:25127057; IBA
- CCND3: enables, IPI with CDK6 PMID:8114739; IEA
- ATF4: enables, IPI with NEK6 PMID:20873783
- IKBKB: enables, IPI with MAP3K13 PMID:12492477
- RPS6: enables, IPI with PASK PMID:21418524
- SIK1: enables, IPI with GSK3B PMID:18348280; IEA
- SACK1A: enables, IDA PMID:22886303; IPI with RAF1 PMID:22886303; IPI with RAF1 PMID:24736947; IBA
- DAB2IP: enables, IDA (has input PR:000007185) PMID:18281285; IPI with GSK3B PMID:20080667; IEA
- CDKN2D: enables, IPI with CDK4 PMID:8741839; IPI with CDK6 PMID:8741839; IEA
- DNM1: enables, ISS (occurs in brain)
- TP73: enables, IPI with PLK1 PMID:18174154; IPI with PLK3 PMID:19490146
- NSF: enables, ISS (occurs in brain); IEA
- DOK7: enables, IDA PMID:20603078; IEA; IBA
- PTN: enables, IPI with NEK6 PMID:20873783
- PTPN1 (protein tyrosine phosphatase non-receptor type 1): enables, IPI with EIF2AK3 PMID:22169477; IBA
- CD4: enables, IPI with LCK PMID:7486703; IEA
- FBXO5: enables, IPI with CDK1 PMID:15148369; IPI with PLK1 PMID:15148369
- BAD: enables, IPI with PIM3 PMID:17270021
- CDK5RAP2: enables, IPI with CDK5R1 PMID:10721722
- DCTN2: enables, IPI with GSK3B PMID:17139249
- SLC12A2: enables, IPI with UniProtKB:O88506 (has input STK39) PMID:12740379; IPI with OXSR1 PMID:16669787; IPI with STK39 PMID:16669787
- XBP1: enables, IPI with PIK3R1 PMID:20348923
- CDKN2B: enables, IPI with CDK4 PMID:8078588; IPI with CDK6 PMID:8078588
- CNTLN: enables, IPI with NEK2 PMID:24554434
- PTPN2: enables, IPI with JAK1 PMID:11909529; IPI with JAK3 PMID:11909529; IPI with UniProtKB:P00523 PMID:15696169; IBA
- SACK1H: enables, IPI with CSNK1A1 PMID:23902688; IBA
- CNKSR2: enables, IDA PMID:14597674
- SRCIN1: enables, IDA PMID:17525734
- VDAC1: enables, IPI with LRRK2 PMID:21370995
- WAS (WASP actin nucleation promoting factor): enables, IPI with TEC PMID:8892607; IPI with BTK PMID:8892607; IPI with ITK PMID:8892607
- PRKN: enables, IPI with PINK1 PMID:20798600; IEA
- CIMAP3: enables, IPI with AURKA PMID:20643351; IEA
- MAP3K13: enables, ISS PMID:9353328
- CEP68: enables, IPI with NEK2 PMID:24554434
- RNF138: enables, IPI with NLK PMID:16714285
- MAP3K1: enables, IPI with STK38 PMID:17906693
- MAVS: enables, IPI with RIPK1 PMID:16127453
- HCLS1: enables, IPI with LYN PMID:23001182; IPI with SYK PMID:23001182
- MAML1: enables, IPI with CDK8 PMID:15546612
- UFL1: enables, IPI with ATM PMID:30886146
- TRAF2: enables, IPI with UniProtKB:Q9Z2E3 PMID:10650002; IEA
- ADCY6: enables, ISS
- ELAVL1: enables, IPI with MAPKAPK2 PMID:14517288; IEA
- CALM3: enables, IPI with CAMK2D PMID:20668654; IPI with CAMK2A PMID:20668654; IEA
- PRKAG2: enables, IDA PMID:10698692; IBA; IEA
- FIRRM: enables, IDA PMID:34260926
- TRIM49: enables, IPI with ULK1 PMID:25127057
- CCNK: enables, IPI with CDK13 PMID:22012619
- CIRSR: enables, IPI with NEK6 PMID:20873783
- PRKAG1: enables, IDA PMID:10698692; IBA; IEA
- STAT3: enables, ISS
- WDR45: enables, IPI with PRKAG1, PRKAA2, PRKAA1, PRKAB1 PMID:28561066
- KIF13B (kinesin family member 13B): enables, IPI with DLG4 PMID:10859302; IPI with MARK2 PMID:20194617
- CDK5RAP3: enables, NAS PMID:10721722; IPI with CHEK1 PMID:19223857
- PTPN11 (protein tyrosine phosphatase non-receptor type 11): enables, ISS (occurs in macrophage; part of cellular response to lipopolysaccharide); IEA
- IFNAR2 (interferon alpha and beta receptor subunit 2): enables, IPI with JAK1 PMID:7759950
- PRAM1: enables, IPI with NEK6 PMID:20873783
- LAT: enables, IPI with ITK PMID:12186560
- RCC2: enables, IPI with PAK4 PMID:25074804
- IRAK3: enables, IPI with IRAK4 PMID:33238146
- TNIP2: enables, IDA PMID:21784860
- NOD2: enables, IPI with MAP3K7 PMID:15075345; IPI with RIPK2 PMID:24790089; IPI with ULK1 PMID:25891078
- PTPRK: enables, IPI with ERBB2 PMID:15899872
- CLTC: enables, ISS (occurs in brain); IEA
- PAK2: enables, IPI with ABL1 PMID:11121037
- IBTK: enables, IDA PMID:11577348; IBA
- GSK3B: enables, IPI with UniProtKB:P57059 PMID:18348280; IEA
- PLCG2: enables, IPI with LCK PMID:11606584; IPI with FYN PMID:11606584; IPI with SRC PMID:11606584; IPI with BTK PMID:11606584
- AURKA: enables, IPI with PLK1 PMID:18615013
- TUBA4A: enables, IPI with DYRK1A PMID:24327345
- CALM1: enables, IPI with CAMK2D PMID:20668654; IPI with CAMK2A PMID:20668654; IEA
- CEP152: enables, IPI with PLK4 PMID:20852615; IPI with PLK4 PMID:21059844
- FAF1: enables, IDA PMID:11713579
- RB1CC1: enables, IDA (has input ULK1) PMID:19211835; IBA; IEA
- SOCS1: enables, IPI with JAK2 PMID:9727029
- TRPV4: enables, IPI with YES1 PMID:12538589; IPI with LYN PMID:12538589; IPI with SRC PMID:12538589; IEA
- TTN: enables, IPI with CAMK2D PMID:23283722
- MAP3K2: enables, IPI with STK38 PMID:17906693
- CDC42: enables, IDA PMID:19039103; IPI with NEK6 PMID:20873783; IPI with LRRK2 PMID:21048939; IPI with PAK2 PMID:8625410; 2 more
- HNRNPA0: enables, IPI with MAPKAPK2 PMID:20932473
- MACROH2A1: enables, IPI with VRK1 PMID:22194607
- IL15RA: enables, IPI with SYK PMID:15123770
- TRIB1: enables, IPI with MAP2K4 (part of regulation of MAPK cascade) PMID:15299019; IPI with MAP2K1 (part of regulation of MAPK cascade) PMID:15299019
- GSKIP: enables, IPI with GSK3B PMID:16981698
- CCND1: enables, IPI with CDK4 PMID:19124461; IPI with CDK6 PMID:8114739; IEA
- ANK2: enables, IPI with UniProtKB:Q5VST9 PMID:18782775
- SKI: enables, IPI with HIPK2 PMID:12874272
- DCX: enables, IPI with UniProtKB:O08679 PMID:14741102
- WNK1: enables, IPI with OXSR1 PMID:16669787
- FOXM1: enables, IPI with PLK1 PMID:19160488
- GNAT1: enables, ISS
- RPS3: enables, IPI with MAPK3 PMID:15950189; IPI with CDK1 PMID:21871177
- PLK1: enables, IPI with STK10 PMID:12639966; IPI with AURKA PMID:18615013
- RACGAP1: enables, IPI with PLK1 PMID:19468302
- YWHAZ: enables, IPI with AKT1 PMID:10102273
- SKAP1: enables, IPI with FYN PMID:9195899
- KIF11: enables, IPI with NEK6 PMID:19001501
- HSPB1: enables, IPI with MAPKAPK2 PMID:8774846; IPI with MAPKAPK3 PMID:8774846
- ACTA2 (actin alpha 2, smooth muscle): enables, ISS (occurs in brain); IEA
- DNAJA3 (DnaJ heat shock protein family (Hsp40) member A3): enables, IPI with JAK2 PMID:11679576; IPI with IKBKB PMID:15601829; IPI with CHUK PMID:15601829; IPI with IKBKG PMID:15601829; 2 more
- ANKRA2: enables, IPI with NEK6 PMID:20873783
- GRB2: enables, IPI with UniProtKB:O54967 PMID:20086093
- CDKN2A: enables, IPI with CDK4 PMID:8259215
- TCF7L2: enables, IPI with NLK PMID:16714285
- FBXW5: enables, IPI with PLK4 PMID:21725316
- CEP43: enables, IPI with ABL1 PMID:17888034
- KIF14: enables, IPI with CIT PMID:16431929; IPI with AKT1 PMID:24784001
- TPCN2: enables, IPI with LRRK2 PMID:22012985
- JAK2: enables, IDA PMID:10925297
- ACVRL1: enables, IPI with CSNK2B (occurs in endothelial cell) PMID:19592636; IEA
- PPP1R15A: enables, IPI with LYN PMID:11517336
- IQGAP1: enables, IPI with BRAF PMID:17563371; IPI with BRAF PMID:18567582
- CCND2: enables, IPI with CDK6 PMID:8114739
- AGAP2: enables, IDA PMID:14761976
- CTBP2: enables, IPI with HIPK2 PMID:23393140
- ZFP36: enables, IPI with MAPKAPK2 PMID:15014438
- RFFL (ring finger and FYVE like domain containing E3 ubiquitin protein ligase): enables, IPI with RIPK1 PMID:18450452
- SACK1C: enables, IPI with RAF1 PMID:24736947; IBA
- ATG13: enables, IPI with ULK1 PMID:18936157; IPI with ULK2 PMID:18936157; IDA (part of positive regulation of autophagy; occurs in cytoplasm; has input ULK1) PMID:29487085
- IRF5: enables, IPI with IKBKB PMID:25326418; IEA
- PPP1R12A: enables, IPI with CDK1 PMID:18477460; IPI with PLK1 PMID:18477460; IEA
- CD226 (CD226 molecule): enables, IPI with FYN PMID:16831868
- FZD5 (frizzled class receptor 5): enables, IPI with SCYL2 PMID:19643732
- ZBTB4: enables, IPI with HIPK2 PMID:19448668
- ESR1: enables, IPI with LATS1 PMID:28068668
- CDK5R1: enables, IPI with LMTK2 PMID:12832520; IBA; IEA
- DVL1: enables, IPI with SCYL2 PMID:19643732; IPI with UniProtKB:Q8CFE4 PMID:19643732; IEA
- SPG11: enables, IDA PMID:25365221
- SPRED1: enables, IPI with UniProtKB:O88664 PMID:18216281; IPI with UniProtKB:Q63572 PMID:18216281; IPI with DYRK1A PMID:20736167; IBA; 1 more
- PPP1CC: enables, IPI with NEK2 PMID:10880350
- PRKCD: enables, IPI with ABL1 (part of cellular response to hydrogen peroxide) PMID:10713049; IPI with PRKD2 PMID:28428613
- PRC1: enables, IPI with PLK1 PMID:17351640
- CYLD: enables, IPI with PLK1 PMID:17495026; IPI with IKBKE PMID:18636086; IPI with TBK1 PMID:18636086
- LIMS1: enables, IPI with ILK PMID:20926685
- PARN: enables, IPI with MAPKAPK2 PMID:20932473
- SASH1: enables, IDA PMID:23776175
- MAPK8IP2: enables, IPI with MAPK8 PMID:10490659
- ZFYVE26: enables, IDA PMID:25365221
- PRKAG3: enables, IDA PMID:10698692; IBA; IEA
- VRK2: enables, IDA PMID:22572157
- SV2A (synaptic vesicle glycoprotein 2A): enables, ISS (occurs in brain); IEA
- ATF2: enables, IPI with PLK3 PMID:21098032
- SIKE1: enables, IPI with CDC42BPB PMID:25743393
- PTPRC (protein tyrosine phosphatase receptor type C): enables, IPI with LCK PMID:14625311; IEA
- TSKS: enables, IPI with TSSK2 PMID:18533145; IEA
- CDC25A: enables, IPI with PLK3 PMID:21376736
- INKA2: enables, IPI with PAK4 PMID:26607847; IBA
- PIH1D1: enables, IPI with UniProtKB:Q9JLN9 PMID:24036451
- ITGB2: enables, IPI with SYK PMID:12885943; IBA
- PTPRJ: enables, IPI with SRC PMID:19332538
- TRAP1 (TNF receptor associated protein 1): enables, IPI with PINK1 PMID:17579517; IBA; IEA
- BECN1: enables, IPI with ROCK1 (positively regulates amyloid-beta clearance; positively regulates autophagy) PMID:27853422
- MTCP1: enables, IPI with AKT1 PMID:10983986; IPI with AKT2 PMID:10983986
- PDGFRB: enables, IPI with FYN PMID:16479011; IPI with SRC PMID:16479011
- EEF1A1: enables, IPI with TXK PMID:17177976; IPI with PASK PMID:17595531
- ILK: enables, IPI with EPHA1 PMID:19118217
- TCL1B: enables, IPI with AKT1 PMID:10983986; IPI with AKT2 PMID:10983986
- RGCC: enables, IPI with CDK1 PMID:11687586; IPI with PLK1 PMID:17146433; ISS
- DCTN1: enables, IPI with GSK3B PMID:17139249
- LLGL1: enables, IDA PMID:7542763
- HSF1: enables, IPI with MAPKAPK2 PMID:16278218
- BCL2L1: enables, IPI with PLK3 PMID:21840391
- RICTOR: enables, IPI with PINK1 PMID:21177249; IPI with GSK3A PMID:25897075; IPI with GSK3B PMID:25897075
- CCNB1: enables, IPI with PLK1 PMID:12524548; IPI with CDK1 PMID:24746669; IEA
- SPDYA: enables, IPI with CDK2 PMID:11980914; IPI with CDK2 PMID:12839962; IPI with CDK2 PMID:28666995; IEA; 1 more
- BAG5: enables, IPI with PINK1 (occurs in brain) PMID:24475098
- SMCR8: enables, IPI with TBK1 PMID:27103069
- FERMT2: enables, IPI with ILK PMID:30254023
- PEBP1: enables, IPI with RAF1 PMID:21831839
- PRDX3: enables, IPI with LRRK2 PMID:21850687
- PTK2: enables, IPI with EPHA1 PMID:19118217
- SUFU: enables, IPI with ULK3 PMID:20643644
- LAX1: enables, IDA PMID:12359715
- ARHGAP33 (Rho GTPase activating protein 33): enables, IPI with NEK6 PMID:20873783
- TFRC: enables, IPI with IKBKB (occurs in epithelial cell) PMID:23016877; IPI with CHUK (occurs in epithelial cell) PMID:23016877
- RAD9A: enables, IPI with PRKCD PMID:12628935
- CCNA2: enables, IPI with CDK1 PMID:1312467; IPI with CDK2 PMID:1312467; IPI with CDK2 PMID:15024385; IEA
- APC: enables, IDA (has input CSNK1E) PMID:24130866; IPI with GSK3B PMID:8638126
- NR3C1: enables, IPI with GSK3A PMID:20371704; IEA
- FRMD5: enables, IDA PMID:25448675
- SMIM26 (small integral membrane protein 26): enables, IPI with AGK PMID:37009826
- MVP: enables, IPI with SRC (part of negative regulation of epidermal growth factor receptor signaling pathway) PMID:16441665
- MSN: enables, IPI with STK10 PMID:19255442
- PFKFB2: enables, IPI with UniProtKB:P54645 PMID:11069105; IPI with UniProtKB:Q09137 PMID:11069105
- GATA6: enables, IPI with GSK3B PMID:20864106
- USF1: enables, IPI with PRKDC PMID:19303849
- CDK5RAP1: enables, NAS PMID:10721722
- ERCC6L2: enables, IPI with NEK6 PMID:20873783
- ZC3HC1: enables, IPI with BCAR1 PMID:16105984
- SACK1E: enables, IPI with RAF1 PMID:24736947; IBA
- KIF20A: enables, IPI with PLK1 PMID:12939256
- RPS7: enables, IPI with NEK6 PMID:20873783
- SACK1D: enables, IPI with RAF1 PMID:24736947; IBA
- MAP2K3: enables, IPI with TAOK2 PMID:11279118; IEA
- POLA1: enables, IPI with CDK2AP1 PMID:9506968
- MAP3K12: enables, IPI with MAP2K7 PMID:14697235
- LCK: enables, IPI with RASA1 PMID:8618896
- HIF1A: enables, IPI with PLK3 PMID:20889502
- CD3E: enables, NAS PMID:12110186
- LATS1: enables, IPI with NUAK1 PMID:19927127; IPI with NUAK2 PMID:19927127
- STX1B: enables, ISS (occurs in brain); IEA
- OXSR1: enables, IPI with WNK1 PMID:16669787
- IRAK1: enables, IPI with IRAK4 PMID:33238146
- SPRY2: enables, IPI with UniProtKB:Q61214 PMID:20736167
- TEX14: enables, IPI with UniProtKB:P11440 PMID:22405274; IPI with UniProtKB:Q07832 PMID:22405274
- TPRKB: enables, IPI with TP53RK PMID:12659830
- PPP1CB: enables, IPI with NUAK1 PMID:20354225
- STING1: enables, IDA PMID:18818105; IPI with UniProtKB:Q9WUN2 PMID:21074459
- TPX2: enables, IPI with AURKA PMID:14580337; IPI with AURKA PMID:18662907; IPI with AURKA PMID:19801554; IEA
- CDKN2C: enables, IPI with CDK6 PMID:8001816; IEA
- TNNI3: enables, IPI with TNNI3K PMID:12721663
- CIT: enables, IPI with LATS2 PMID:30865227
- BLNK: enables, IPI with SYK PMID:11606584
- ADIPOR1: enables, IPI with CSNK2B PMID:19233263
- AP1B1: enables, ISS (occurs in brain); IEA
- MAPT: enables, IPI with TTBK1 PMID:16923168; IPI with UniProtKB:O08679 PMID:24251416; IPI with DYRK1A PMID:25556849; ISS (occurs in oligodendrocyte; occurs in membrane raft; positively regulates glial cell projection elongation; occurs in extrinsic component of plasma membrane); 1 more
- AP2A2: enables, ISS (occurs in brain); IEA
- GRB7: enables, IDA PMID:12021278
- CPAP (centrosome assembly and centriole elongation protein): enables, IPI with PLK2 PMID:20531387
- ACTB: enables, IPI with DYRK1A PMID:24327345; IBA
- PARP1 (poly(ADP-ribose) polymerase 1): enables, IPI with TXK PMID:17177976
- ADRA2A (adrenoceptor alpha 2A): enables, IPI with UniProtKB:P21146 PMID:15653687
- ACSL3: enables, IPI with YES1 PMID:20605918
- INKA1: enables, IPI with PAK4 PMID:26607847; IBA
- DBF4B: enables, IPI with CDC7 PMID:12065429; IPI with CDC7 PMID:15668232
- EPHA1: enables, IPI with PTK2 PMID:19118217; IPI with ILK PMID:19118217
- STK11IP: enables, IPI with UniProtKB:Q9WTK7 PMID:11741830
- CDKN1B: enables, IPI with CDK2 PMID:15024385
- BORA: enables, IPI with AURKA PMID:18521620; IPI with PLK1 PMID:18521620; IPI with PLK1 PMID:18615013; IBA
- EXOC2: enables, IPI with TBK1 PMID:24056301
- CACUL1: enables, IPI with CDK2 PMID:19829063; IBA
- CALM2: enables, IPI with CAMK2D PMID:20668654; IPI with CAMK2A PMID:20668654; IEA
- MAP2K7: enables, IPI with MAP3K12 PMID:14697235; IEA
- SNAP91: enables, ISS (occurs in brain)
- CASP9: enables, IDA PMID:15657060
- TBL2: enables, IPI with EIF2AK3 (happens during cellular response to glucose starvation; happens during response to endoplasmic reticulum stress) PMID:25393282
- SCN5A: enables, IPI with CAMK2D PMID:22514276
- CADPS: enables, ISS (occurs in brain)
- DELE1 (DAP3 binding cell death enhancer 1): enables, IPI with EIF2AK1 PMID:32132706; IPI with EIF2AK1 PMID:32132707
- RAC1: enables, IPI with PAK2 PMID:8625410; IBA
- TRIM6: enables, IPI with IKBKE (occurs in dendritic cell, human; part of response to lipopolysaccharide; occurs in dendritic cell, human; part of cellular response to virus; occurs in dendritic cell, human) PMID:24882218; IPI with ULK1 PMID:25127057; IBA; IEA
- TOM1L2: enables, IPI with SRC PMID:16479011
- AP2A1: enables, ISS (occurs in brain); IEA
- CHEK2: enables, IPI with PLK3 PMID:16481012
- CD24: enables, IPI with LYN PMID:8753773
- MAP2K6: enables, IPI with TAOK2 PMID:11279118; IEA
- RAB11FIP2: enables, IPI with MARK2 PMID:16775013
- KIZ: enables, IPI with PLK1 PMID:16980960
- PKD1: enables, IPI with PRKX PMID:17980165
- PTPN23: enables, IPI with SRC PMID:21724833
- STAP1: enables, IPI with TEC PMID:10518561; IBA
- JTB: enables, IDA PMID:21225229
- SQSTM1: enables, IDA PMID:8650207
- ADD2: enables, IPI with SRC PMID:25425738
- RBBP6: enables, IPI with NEK6 PMID:20873783
- NR4A3: enables, IPI with XRCC6 PMID:25852083; IPI with XRCC5 PMID:25852083; IPI with PRKDC PMID:25852083
- RELB: enables, IPI with NEK6 PMID:20873783
- USP37: enables, IPI with CDK2 PMID:21596315
- TRIP4 (thyroid hormone receptor interactor 4): enables, IPI with NEK6 PMID:20873783
- DAXX: enables, IPI with MAP3K5 PMID:15983381
- CAV1: enables, IPI with SRC PMID:25006397; IBA; IEA
- FOXO3: enables, IPI with STK4 PMID:16751106; IPI with MAPKAPK5 PMID:21329882
- CDC25B: enables, IPI with MELK PMID:12400006; IPI with MELK PMID:15908796
- PRKACA: enables, IPI with GSK3A PMID:11035810; IPI with GSK3B PMID:11035810; IPI with CSK PMID:17911601
- EEF1A2: enables, IPI with PI4KB PMID:17088255
- GCSAM: enables, IPI with SYK PMID:23299888
- SMAD1 (SMAD family member 1): enables, IPI with HIPK2 PMID:12874272
- SMAD3: enables, IPI with HIPK2 PMID:12874272
- WARS1: enables, IPI with PRKDC PMID:22504299
- NEK6: enables, IPI with NEK9 PMID:19001501
- CCNT2: enables, IPI with CDK9 PMID:16331689; IPI with PKN1 PMID:16331689
- KCNA5: enables, IPI with SRC (occurs in myocardium of ventricle) PMID:8953041
- TRIM5: enables, IPI with ULK1 PMID:25127057; IBA
- FBXO7: enables, IPI with CDK6 PMID:18495667; IEA; IBA
- CDKN1A: enables, IPI with CDK2 PMID:8876165
- PLCG1: enables, IPI with PDPK1 PMID:22454520
- ERRFI1 (ERBB receptor feedback inhibitor 1): enables, IPI with EGFR PMID:18046415
- STRN3: enables, IPI with CDC42BPB PMID:25743393
- ARHGEF7 (Rho guanine nucleotide exchange factor 7): enables, IPI with LRRK2 PMID:21048939
- CSPG4: enables, IPI with TNK2 PMID:10587647
- TELO2: enables, IPI with MTOR PMID:20864032; IPI with ATM PMID:20864032; IPI with ATR PMID:20864032; IPI with SMG1 PMID:20864032
- GDF3: enables, IPI with ACVR1C PMID:21805089
- SPRED2: enables, IPI with DYRK1A PMID:20736167; IBA; IEA
- TCL1A: enables, IPI with AKT1 PMID:10983986; IPI with AKT2 PMID:10983986
- PTPN6: enables, IPI with UniProtKB:Q78DX7 PMID:11266449
- PGAM1: enables, IPI with PAK1 PMID:12189148
- TRIB3: enables, IPI with AKT1 PMID:12791994; IPI with MAP2K7 PMID:15299019; IPI with MAP2K1 PMID:15299019; ISS; 1 more
- VRK1: enables, IDA PMID:22572157
- BCAR1: enables, IPI with YWHAZ PMID:10026197; IPI with SRC PMID:8070403; IPI with PTK2 PMID:8649368; IPI with LYN PMID:9020138; 2 more
- NEFH: enables, IPI with DYRK1A PMID:24327345; IPI with UniProtKB:Q03114 PMID:9313898
- MAPKAP1: enables, IPI with PINK1 PMID:21177249
- NEK9: enables, IPI with NEK6 PMID:19001501
- SYN1: enables, ISS (occurs in brain); IEA
- BCL2L14: enables, IPI with MELK PMID:17280616
- UNC5C: enables, IPI with DAPK1 PMID:27068745
- NPM1 (nucleophosmin 1): enables, IPI with PLK2 PMID:20352051
- IRAK4: enables, IPI with IRAK1 PMID:33238146
- UTRN: enables, IPI with PTK2 (occurs in platelet) PMID:16803572
- SACK1B: enables, IPI with RAF1 PMID:22886302; IDA PMID:23676467; IPI with AKT1 PMID:23676467; IBA
- TBC1D14: enables, IPI with ULK1 PMID:22613832
- DUSP3: enables, IDA PMID:22572157
- GOLGA2: enables, IPI with STK25 PMID:20332113; IPI with STK26 PMID:20332113; IPI with STK24 PMID:20332113
- CDC25C: enables, IPI with PLK3 PMID:14968113
- SPDYC (speedy/RINGO cell cycle regulator family member C): enables, IPI with UniProtKB:P24033 PMID:15611625; IPI with CDK2 PMID:15611625; IPI with UniProtKB:P35567 PMID:15611625; IEA; 1 more
- RPTOR: enables, IPI with PRKAA2 PMID:18439900; IPI with PRKAA1 PMID:18439900; IEA
- QARS1: enables, IPI with MAP3K5 PMID:11096076
- IRGM: enables, IPI with ULK1 (part of defense response to Gram-negative bacterium) PMID:25891078
- BICD1: enables, IPI with GSK3B PMID:17139249
- TOM1L1: enables, IPI with FYN PMID:16479011
- HDAC7: enables, IPI with MARK3 PMID:16980613; IPI with MARK2 PMID:16980613

Genes annotated directly: enables, IEA (101):
- A6NJR5
- ABL1
- ACVR1 (activin A receptor type 1)
- AKAP7 (A-kinase anchoring protein 7)
- AKT1
- ATP1B1 (ATPase Na+/K+ transporting subunit beta 1)
- ATP2B4 (ATPase plasma membrane Ca2+ transporting 4)
- BCL11A (BCL11 transcription factor A)
- BCL2L11 (BCL2 like 11)
- BRSK1
- CACNB4 (calcium voltage-gated channel auxiliary subunit beta 4)
- CASR (calcium sensing receptor)
- CBL (Cbl proto-oncogene)
- CCNE1 (cyclin E1)
- CCNE2 (cyclin E2)
- CCNT1 (cyclin T1)
- CCNY (cyclin Y)
- CCNYL1 (cyclin Y like 1)
- CCNYL2 (cyclin Y like 2 (pseudogene))
- CD2 (CD2 molecule)
- CD28 (CD28 molecule)
- CD6 (CD6 molecule)
- CDC37 (cell division cycle 37, HSP90 cochaperone)
- CDH2 (cadherin 2)
- CDK12
- CDK13
- CDK9
- CNPPD1 (cyclin Pas1/PHO80 domain containing 1)
- CRY1 (cryptochrome circadian regulator 1)
- CRY2 (cryptochrome circadian regulator 2)
- CTNNB1 (catenin beta 1)
- DVL2 (dishevelled segment polarity protein 2)
- E2F1 (E2F transcription factor 1)
- ELP2 (elongator acetyltransferase complex subunit 2)
- GATA4 (GATA binding protein 4)
- GHR (growth hormone receptor)
- GRIA1 (glutamate ionotropic receptor AMPA type subunit 1)
- GSTP1 (glutathione S-transferase pi 1)
- HSP90AB1 (heat shock protein 90 alpha family class B member 1)
- HSPB6 (heat shock protein family B (small) member 6)
- IL12RB2 (interleukin 12 receptor subunit beta 2)
- IQSEC1 (IQ motif and Sec7 domain ArfGEF 1)
- IRS2 (insulin receptor substrate 2)
- ITGB1BP1 (integrin subunit beta 1 binding protein 1)
- MAG (myelin associated glycoprotein)
- MAP2K1
- MAP3K5
- MAP3K7
- MAPK6
- MAPK8IP1
- MAPRE2 (microtubule associated protein RP/EB family member 2)
- MEF2A (myocyte enhancer factor 2A)
- MICAL1 (microtubule associated monooxygenase, calponin and LIM domain containing 1)
- MLKL
- MT-ND2 (mitochondrially encoded NADH dehydrogenase 2)
- NRP1 (neuropilin 1)
- PAK1
- PIWIL1 (piwi like RNA-mediated gene silencing 1)
- PPME1 (protein phosphatase methylesterase 1)
- PPP1R12B (protein phosphatase 1 regulatory subunit 12B)
- PPP1R12C (protein phosphatase 1 regulatory subunit 12C)
- PRKAR2B
- PRLR (prolactin receptor)
- RAB8A (RAB8A, member RAS oncogene family)
- RGS14 (regulator of G protein signaling 14)
- RGS4 (regulator of G protein signaling 4)
- RHEB (Ras homolog, mTORC1 binding)
- RHOD (ras homolog family member D)
- RPS6KA3
- RYR2 (ryanodine receptor 2)
- SOS1 (SOS Ras/Rac guanine nucleotide exchange factor 1)
- SPDYE1 (speedy/RINGO cell cycle regulator family member E1)
- SPDYE10 (speedy/RINGO cell cycle regulator family member E10)
- SPDYE11 (speedy/RINGO cell cycle regulator family member E11)
- SPDYE12 (speedy/RINGO cell cycle regulator family member E12)
- SPDYE13 (speedy/RINGO cell cycle regulator family member E13)
- SPDYE14 (speedy/RINGO cell cycle regulator family member E14)
- SPDYE15 (speedy/RINGO cell cycle regulator family member E15)
- SPDYE16 (speedy/RINGO cell cycle regulator family member E16)
- SPDYE17 (speedy/RINGO cell cycle regulator family member E17)
- SPDYE18 (speedy/RINGO cell cycle regulator family member E18)
- SPDYE2 (speedy/RINGO cell cycle regulator family member E2)
- SPDYE21 (speedy/RINGO cell cycle regulator family member E21)
- SPDYE2B (speedy/RINGO cell cycle regulator family member E2B)
- SPDYE3 (speedy/RINGO cell cycle regulator family member E3)
- SPDYE4 (speedy/RINGO cell cycle regulator family member E4)
- SPDYE5 (speedy/RINGO cell cycle regulator family member E5)
- SPDYE6 (speedy/RINGO cell cycle regulator family member E6)
- SPDYE7P (speedy/RINGO cell cycle regulator family member E7, pseudogene)
- SPDYE8 (speedy/RINGO cell cycle regulator family member E8)
- SPDYE9 (speedy/RINGO cell cycle regulator family member E9)
- SREBF1 (sterol regulatory element binding transcription factor 1)
- STK39
- STRIP1 (striatin interacting protein 1)
- STX17 (syntaxin 17)
- STXBP1 (syntaxin binding protein 1)
- SYK
- TBR1 (T-box brain transcription factor 1)
- TESK1
- TRAF3 (TNF receptor associated factor 3)
- TRAF4 (TNF receptor associated factor 4)

Genes annotated directly: enables, IBA (43):
DLG2, RHOC, CDK5R2, SCRIB, PTPN5, RND3, LRBA, RHOG, POTEI, RHOF, ACTBL2, ITGB1, ACTG1, DLG1, HSP90B2P, SACK1F, RHOV, CAMK2N1, NBEA, RND1, POTEKP, DLG4, RHOQ, SPRED3, RHOBTB1,
POTEF, RND2, PDCD10, PRKAB2, RHOJ, RHOBTB2, RAC3, ACTL8, LRRC7, DLG3, POTEE, RAC2, RHOA, RHOH, SACK1G, RHOU, POTEJ, ATG101

Genes annotated directly: enables, ISS; IBA; IEA (4):
AXIN1, GPRC5B, PRKRIP1, PTPRR

Genes annotated directly: enables, ISS; IEA (5):
- MAPK4
- KAT2B (lysine acetyltransferase 2B)
- FGR
- DNAJC3 (DnaJ heat shock protein family (Hsp40) member C3)
- PAX6 (paired box 6)

Genes annotated directly: enables, IBA; IEA (6):
AXIN2, CAMK2N2, CAV2, LIME1, PRKAB1, SFN

Further genes annotated to more specific terms (224):
ACE, ACP4, ADAM9, ADCY4, ALKAL1, ALKAL2, ANGPT1, ANGPT2, ANGPT4, ANKRD2, APP, APPL1, ARHGEF16, ARRB1, ARRB2, ARTN, ATF7, AVPR1A, AVPR1B, BACE1, BANK1, BCL10, BMPR2, C1QBP, CAB39,
CADM4, CASS4, CAVIN2, CAVIN3, CBLB, CBLC, CCDC102B, CCDC88A, CD247, CDC6, CDH1, CDH5, CEACAM1, CEACAM20, CEACAM3, CEACAM4, CEACAM7, CLASP2, CPNE3, CRK, CRKL, CSK, DACT1, DACT2, DACT3,
DAZAP2, DGKQ, DNAJB2, DOCK4, DOK2, DSCAM, DSP, DUSP1, DUSP10, DUSP16, DUSP19, DUSP2, DUSP22, EIF3A, ELMO2, EPHA4, ERBB2, EZR, FEZ1, FIZ1, FLT3LG, FNTA, FRS2, FRS3, GAB2,
GAB4, GAS6, GCH1, GDNF, GFRAL, GIT1, GJA1, GLRX3, GP6, GPX1, GRAPL, GRB14, GRK5, GRM5, GSK3A, HDAC5, HDAC9, HES1, HINT1, HSP90AA1, HYAL2, IRS1, IRS4, ITGAV, ITGAX,
ITGB3, KCNQ1, KHDRBS1, KSR2, LDB3, LRP4, MAD2L2, MAP2K4, MAP3K11, MAP4K2, MAPK14, MAPK7, MAPK8, MAPK8IP3, MAPKAPK2, MAPKAPK3, MAPKAPK5, MAPRE1, MAPRE3, MARCKS, MARVELD3, MCRS1, MICAL2, MST1, MST1L,
MYOC, NAIP, NBR1, NCK1, NCK2, NEDD9, NELL1, NELL2, NFATC1, NOX4, NRG1, NRG3, NRTN, PCNA, PDE3B, PDLIM5, PHYHIP, PICK1, PIK3R1, PIK3R2, PIN1, PINK1, PITPNM1, PITPNM2, PITPNM3,
PKIA, PKN1, PKP2, PLEK, PPARA, PPEF2, PPM1D, PPP5C, PRKAR1A, PRKAR1B, PRKAR2A, PRKCB, PRKCH, PRKCSH, PRKD1, PRKD2, PRKG2, PRMT1, PRR7, PSPN, PTPN14, PYDC1, RACK1, RARA, RIPK1,
RIPK3, RNF13, RNF41, ROR2, RPS6KA1, SDC4, SH2B1, SH2B2, SH2B3, SHC1, SHC2, SHC3, SHC4, SIRPA, SIRT1, SLC12A1, SLC12A3, SMO, SOCS5, SOX9, SPAG9, SRSF2, SRSF5, STAU2, STK38,
TAB1, TAOK2, TCF3, TDG, TIRAP, TJP2, TNIP1, TOB1, TOP2A, TP53, TPR, TRADD, TRAF6, TRAT1, TREM2, TRIB2, TRIM72, TWF2, UGT1A10, UGT1A7, VHL, XIAP, YWHAG, ZPR1

GO term: protein kinase binding
Binding to a protein kinase, any enzyme that catalyzes the transfer of a phosphate group, usually from ATP, to a protein substrate.
Identifier: GO:0019901
Parent terms: is a kinase binding
Child terms with annotated genes: protein kinase C binding (50); JUN kinase binding (11); mitogen-activated protein kinase kinase binding (11); mitogen-activated protein kinase kinase kinase binding (17); protein kinase A catalytic subunit binding (13); protein kinase B binding (10); mitogen-activated protein kinase binding (30); protein serine/threonine kinase binding (30); protein tyrosine kinase binding (120)
